GO term: positive regulation of acrosomal vesicle exocytosis
Species: Gallus gallus
Database: Gene Ontology annotations
Description: Any process that activates or increases the frequency, rate or extent of acrosomal vesicle exocytosis.
Identifier: GO:2000368
Synonyms: positive regulation of acrosome exocytosis
Parent terms: is a positive regulation of calcium ion-dependent exocytosis; is a positive regulation of reproductive process; is a regulation of acrosomal vesicle exocytosis
Regulates: positively regulates acrosomal vesicle exocytosis
Aspect: biological process
Evidence codes: IEA electronic annotation

Genes annotated directly (1):
- HYAL3 (hyaluronoglucosaminidase 3): involved in, IEA
